ZNF654 (zinc finger protein 654)
Homo sapiens, ChEA3 tissue library, all tissues

Content: genes co-expressed with the factor in samples of this tissue

Co-expressed genes (300):
RP11-73E6.2, PLET1, PRSS30P, SUCO, USP34, RP11-507K13.6, RP11-201K10.3, ANKRD18EP, DAZL, DCAF4L2, ZNF564, EMSY, ZP1, RP11-87O11.1, RGS1, VN1R87P, S100PBP, DDX4, IL17RB, CCSAP, TDRD10, CCNH, GPHA2, NDC80, ARL4AP1,
NCK1, RBM46, MED17, ANHX, SUPT20H, CPAP, RAB30, CASP8AP2, GPBP1, YPEL5, H2BC20P, SYT16, N4BP1, MATR3, RP11-454P7.3, SLC35A5, CMTM6, SNRNP48, CCNHP1, MAEL, USP47, HENMT1, GPR52, ZNF780A, ANKRD26P1,
TMEM200A, LRCH1, BNIP3P5, CCDC117, SNX13, CDK17, PIGV, RICTOR, LUZP4, TDRD9, UBE2Q2, G2E3, ZNF611, BNC1, SNRK, ANKRD36, HMGN2P28, STK31, CTA-331F8.1, ZNF267, DENND4A, QSER1, RESF1, RNF17, XAGE5,
MED13, PIK3CA, KBTBD2, DCP2, DPP10, TRIP12, UBE2G1, RP11-767L7.1, IL9RP3, KCNV2, ECEL1P2, PPP1R12A, CDC14A, DMXL1, DMRTB1, RFWD3, FBXO11, HMGA1P1, C5orf47, CTD-2182N23.1, DCAF4L1, CGGBP1, ZCWPW1, RP5-994D16.12, NRIP1,
REST, SMARCA5, KMT5B, HERC5, IMPACT, ZNF550, CUL5, USP38, ERBIN, CBLL1, RP11-611L7.2, SEC63P2, HORMAD1, GMCL1, PRDM2, RNF138, AC105342.1, PHTF1, DMRT1, SMG1P2, FCRL3, OSBPL8, DUSP1, RSPRY1, USP25,
BIRC2, GIPC2, PABPC1P1, BACH1, ARID4B, TAS2R64P, MAGEB16, GPD2, SNIP1, PTPN12, AL353662.1, CCNB3, GPATCH2L, SUZ12, MKLN1, SIAH1, ELMO1, DCAF1, RASA1, CYP21A1P, MARCHF7, GNAI3, SLC25A31, RP11-160A9.3, NAA30,
MAP3K7, ESCO2, FNDC3A, EPB41L5, NOTCH2NLA, GPR21, SP3, BARD1, TAF9P3, BCLAF1, HNRNPA1P5, TTC39B, CHODL, VPS13C, TENT4B, RLF, SMC3, ATOSA, TOPAZ1, USP15, ZNF460, HERC1, USPL1, CEP350, SMC4,
VCPIP1, SPATA8, HDIP1, NIPBL, MED21, NLRP9, IWS1, ZNF207, DEPDC7, DMRTC2, ZFAND6, ARHGAP15, MBNL1, PDPN, RP11-10L12.1, ARFGEF1, UBE2L4, RAD50, USP1, SLC4A7, ALG11, ZNF134, TAF9B, CD69, RP11-212F11.1,
LATS1, SOHLH2, KDM3A, TAB2, TNFAIP8, SYCP2, POU5F2, FBXL5, PDPR, SPG7, XRN1, CLOCK, SPESP1, ALG10B, PHF3, REV3L, BEND4, CD164, TRAPPC8, THOC1, MORF4L1, CEP290, CRLF3, ANKRD44, KLK14,
ERI1, ZNF484, SHOC1, BLTP1, WDR75, CAND1, ZNF451, SPATA22, REC114, EFCAB3, SOS2, TNFAIP3, KLF11, BLTP3B, RP11-474L11.5, CLLU1, ST8SIA4, ASAH2, NEK1, PELI1, DPH3, TBCEL, USP3, B3GALNT1, HDGFL1,
TECTA, VAMP4, MORC3, KRR1, KIAA0232, AC159540.14, FBXL3, TIGD1, RAB2B, GLMN, USP12, TET2, GDAP2, WDR44, TAX1BP1, ZFP3, ZNF840P, SAMTOR, CDKN2AIP, SPIN1, SMCHD1, RIF1, RANBP2, COPS2, MFSD8,
CCDC15, CBL, PNLDC1, OOEP, PRKG2, ZFAND5, PHF13, UHRF2, IFNAR1, TSN, PAIP1, DCAF12L1, CELF2, NFXL1, CAPN7, HSPH1, SLC66A3, ROCK1, SPG11, CCDC138, ASF1A, KMT2C, DDHD1, BZW1, WASHC4
